GO term: regulation of cell cycle G2/M phase transition
Species: Saccharomyces cerevisiae S288C
Database: Gene Ontology annotations
Description: Any signaling pathway that modulates the activity of a cell cycle cyclin-dependent protein kinase to modulate the switch from G2 phase to M phase of the cell cycle.
Identifier: GO:1902749
Parent terms: is a regulation of cell cycle phase transition
Regulates: regulates cell cycle G2/M phase transition
Child terms with annotated genes: regulation of G2/M transition of mitotic cell cycle (21); regulation of G2/MI transition of meiotic cell cycle (2); negative regulation of cell cycle G2/M phase transition (18); positive regulation of cell cycle G2/M phase transition (4)
Aspect: biological process
Evidence codes: IBA biological aspect of ancestor

Genes annotated directly (1):
- CAK1 (cyclin-dependent protein kinase-activating kinase CAK1): involved in, IBA

Further genes annotated to more specific terms (21):
DNA2 CDC7 EXO1 RAD24 SLD2 ZDS1 ZDS2 MRC1 POL2 MIH1 MEC3 SWE1 MRE11 SLD3 CHK1 DPB11 DDC1 DSF2 SGS1 DBF4 CDC55
